Gene set: OSR2
Species: Homo sapiens
Database: Harmonizome dataset JASPAR Predicted Human Transcription Factor Targets 2025
Description: odd-skipped related transciption factor 2. OSR2 is a mammalian homolog of the Drosophila odd-skipped family of transcription factors (Lan et al., 2004 [PubMed 15175245]).[supplied by OMIM, Mar 2008] (NCBI Entrez Gene Database, 116039)
Link: https://ncbi.nlm.nih.gov/gene/116039
Set type: transcription factor
Association: target gene-transcription factor associations predicted using known transcription factor binding site motifs
Measurement: association by computational motif search

Genes (2500):
H4C15, KRTAP5-7, TSPYL2, PPAN-P2RY11, GLS2, KRTAP4-6, KRTAP1-1, PAH, BOLA2B, GLRX3, KRTAP4-4, KRTAP4-5, LRP8, KRTAP1-5, KRTAP4-11, KRTAP4-8, NECTIN4, KRTAP4-3, KRTAP2-2, DPEP3, KRTAP5-4, KRTAP4-12, H3C7, TTC13, ARV1,
STRC, TENM2, NOTCH4, KRTAP2-3, CD93, KRTAP5-1, KRTAP1-3, KRTAP5-2, ZNF547, LRRC26, PRKD2, CLIC4, PLBD1, SRPX, ITM2C, H2AC11, MT1G, SLC38A3, FXYD6-FXYD2, FAM110A, CLSTN1, BRICD5, CIROP, SLC9A7, PTPRN2,
DSC3, VTCN1, IQUB, SIRT7, PDE4C, NR0B1, LIN9, SCYGR3, ABHD14A, SIGLEC10, MTCH2, PLCXD1, DRC11L, ZNF45, PLA2R1, SHOX, TVP23C-CDRT4, APOB, CYTL1, SEC14L3, LONP1, ADAMTS2, LIAT1, PPBP, SCYGR6,
TTF2, CHD6, EMC7, WHR1, FMNL3, GHSR, ING3, FAM124B, DUSP2, LINC02893, GHDC, GFY, PTH2, DPM1, MOCS3, TELO2, TAS2R38, VASH2, NLRP2B, PGBD4, STARD7, TOR1AIP2, TP53RK, NTN5, TMEM59,
SUMO2, MOGAT2, OPN1MW3, PM20D1, CNTNAP3, PCDHB11, LLGL1, ADCY4, KRT80, AK1, ZNF260, CREG2, CCDC187, TYSND1, MATN3, CWC15, KRT85, OMP, ZDHHC11B, ZNHIT2, CDH17, ZBED1, DHRSX, GMIP, RCAN1,
KIAA2013, XKRX, MOGAT3, FAM50B, ITGAE, RESP18, KRTAP19-2, SH2D3C, AGA-DT, LCTL, IQCN, AKR1B10, TSTD1, PLCB2, KRTAP4-2, GJC3, LDHAL6B, IRF2, DGCR6L, SLC15A4, DCST2, TRIM35, PTK2B, SPATA2, SETD4,
MCM6, OLFM3, THOC3, NAT8, LMNB2, SARM1, MMACHC, ETF1, GPR132, FGFBP3, GSR, CYRIB, ADRA2A, UBL3, SAA2, SLC10A3, PIKFYVE, ACTL10, ARHGEF7, CGB8, CGB3, ERC2, ANKRD37, LIN54, PDZK1IP1,
LIPT2-AS1, EMILIN2, SULT1C4, ADRB1, ZNF763, KRTAP4-1, TXNDC5, SPAM1, LHB, SCARF2, SLC46A2, SAMM50, TCF15, BRIP1, NBPF10, EDN2, TJP3, CERS1, ADAMTS8, SLC38A1, ZNF439, H2BC4, ZNHIT1, PAQR9, SEZ6,
PEX6, NAPSA, PLA2G10, HCRT, LCAT, GTPBP6, ZSCAN5A, TUBA3D, TMEM182, SLC67A2, CNTNAP3B, CPNE1, TMSB15C, METAP2, ZNF184, TMEM178B, CCZ1B, ITGA3, TMEM185B, MUS81, CSMD1, SLC34A2, ASMT, CXCL3, TPGS1,
CCDC85C, KDM4D, PDZD2, BTBD17, ZNF138, ACSF3, ZHX1, AZGP1, CD200R1, TNFRSF10C, CFAP58, MMP12, UBAP1, PTPRR, SLX1A, SLX1B, KRTAP12-2, GYPE, PDCD11, OR2S2, PON1, TMEM8B, UPK2, GMFB, PRRG3,
LGALS9C, FANCF, ECH1, CYP4F11, FUCA2, FMC1-LUC7L2, AJAP1, KRTAP19-7, STOML2, PDE1A, MIPEP, NR3C1, ZNF749, FA2H, FCRL3, MT1HL1, TAF11L7, DOK7, SCGB1D4, NR4A3, KRTAP17-1, NFRKB, NFAM1, PER2, GALP,
PRSS58, PSG8, PRELP, NMU, SLIT3, TEDDM1, CNOT6L, ADGRA2, LRRC8B, CLDN17, KRTAP10-4, PROC, PIGM, RBBP9, TRIM10, CSTB, TREML2, SLC23A3, NCAPG, SLC47A2, DNER, MRPL30, TMEM72, DCST1, ZNF185,
GSDMD, TNPO3, CXCL5, RHOD, PDCL, CRTAC1, KRTAP5-11, ELOF1, TMEM87A, DDX53, MICALL2, KRTAP11-1, ISY1-RAB43, ANGPTL6, AGPAT2, LGALS3BP, IGFBPL1, MTMR9, FAM47E-STBD1, HRNR, GPSM1, SPPL2A, RPS6, ANGPTL2, RAB43,
CTBS, NAALADL1, ZMYND15, ZP4, SLC13A2, P2RY1, ATP5ME, GGCT, SFXN5, SPIDR, ZMYND10, SNX19, GPR108, GPR61, LOXL1, PRPH2, CHST9, LMTK3, DNAJC1, GPR37, UMODL1, ASTN2, OTOP1, SCYGR1, MESD,
CNRIP1, NUDT4B, LDB2, POTEB3, CPA6, HSPG2, PKN1, CFDP1, ITGAV, MAGED4, ENO2, CGB1, EMX2, LRIG3, NPTXR, ANKRD10, TM9SF3, ADAD2, FMR1NB, CLIC6, SIGLEC8, SERPIND1, AURKAIP1, CACNG6, SLC27A5,
IL27RA, SVEP1, AP5B1, MRGPRG, ERN1, AK8, POLN, HAUS3, MMP1, ACVR2B, RGPD5, LRRC47, SERPINB8, KRT5, WIPI1, TTC16, KCNQ3, TPBGL, RSBN1, LAMA5, RSL24D1, NRG3, DPF3, MRGPRD, EEF1AKMT4-ECE2,
SLC1A5, VCPIP1, DGKZ, PJA2, POLG2, HHIPL2, LRRC58, TMEFF2, CCER2, LGI2, SEC14L2, JAG2, ADAT1, JAKMIP2, LHCGR, PCDH15, MAGI3, KCNC4, DGKA, MRPL23, PCDH10, KDELR2, KIAA1549, TSPAN32, GPR180,
SEMA3D, DDAH1, PRTG, INA, ADAMTS1, SCGB1D1, ADAM8, LTBP3, SMIM24, SLC22A23, SF3B5, PRSS57, TUBB6, APRT, PLPPR5, ZNF117, BPNT1, LCE1E, DNAJC5, SFR1, RAET1G, HMMR, NUDCD2, ZNF213, CCIN,
FAHD2B, CT45A8, GUCA1ANB-GUCA1A, IRF9, FHIT, ERAP2, MALSU1, CEACAM4, ACYP1, SEPTIN3, MARS1, MAP2K7, COLEC12, P2RY8, NIPSNAP3A, EXOSC1, PCDHGB1, CST5, TPSAB1, CPAMD8, ZNF574, LRTM2, HSD17B10, COL21A1, ZDHHC16,
UVRAG, CYP4F3, ABCF1, CES2, CIAO2B, SUGP1, IFNL1, H2AB2, UVSSA, RNF168, CIMAP1D, HOXD1, KIF21B, POPDC3, TPM3, TMEM68, COG2, ELOVL5, CDC37, GLT8D2, SMOX, MRPS23, TMC2, CTU1, RNF175,
RFK, COA1, IPMK, GLE1, CDHR5, LARGE2, ZNF133, MRAS, UGT2A3, TRPV3, DNPEP, CCDC14, TSPAN4, H2BC14, MDFIC2, CDX4, DUT-AS1, DEFB124, PARP12, KRTAP26-1, MOBP, SNAI1, PF4, COIL, MYOC,
CFHR4, NOL6, ADCY8, SLC12A5, AGAP5, CDK3, AGAP9, HOXC12, H1-6, SLC23A1, KLC1, CALN1, TWNK, SPRYD3, PRSS56, RAB35, RCAN2, OR52R1, TSPY10, USH1C, GFRA4, ADAMTS16, SPDYE10, HAPLN4, TNNI2,
TMEM61, OXR1, GPR135, RNFT1-DT, FAM180A, IFNK, KRTAP12-3, STX4, OR6K2, MPZ, CCDC163, PRR3, HCAR3, HCAR2, S100A9, FBXL15, NWD2, BTN3A3, RTL8A, COCH, HEXA, MKRN3, SULF2, TMEM52, PNMA6F,
RBM47, LRRC14B, ADAM9, TM2D2, RASA3, KLHL38, RAB10, TUBA1A, PFN2, IFT20, CRPPA, RAB4A-AS1, PDE1B, GAS2, SCFD1, AVL9, DDC, SBF1, FAM171A1, AZIN2, EPX, SMIM3, CD9, TMEM267, UNC13D,
KCNE4, GABBR1, LRRC55, MED12, CSE1L, ZBTB47, ZNF761, SAMD4A, TMEM71, PNMA6E, ZNF671, ALK, RFNG, RGL2, PGF, POLM, HSDL2, CHST2, ANAPC1, SLC30A1, FKBP10, ODAPH, HNRNPA1, CBX5, MMRN2,
REV3L, ZNF367, ABCB6, STARD5, PRUNE2, CALHM1, KDSR, SLC25A13, ORC4, BBS7, SOAT2, CLEC11A, AKAP14, KRTAP16-1, NDUFAB1, AKAP13, ZNF737, ABHD16B, AQP2, HMG20A, DCAF17, NOA1, POLR2B, SLAMF1, TRIM62,
VMO1, OPLAH, PDHX, GNA14, MAU2, KRTAP1-4, SLC39A13-AS1, MOCOS, NUDT1, MRM2, H2BW2, RIC3, CHRNA3, SNAPC5, SCT, ZFPM1, AIFM2, LRFN5, SLC9D1, ADORA2A, ADRA1D, CEACAM16, SETD1B, PIK3C2B, KRT14,
TACR1, CCDC134, ZNF425, ZNF398, TBX4, ESYT1, ZC3H10, CACNG8, SLC25A34, SIGLEC11, SLC43A3, GOPC, ZNF804A, RAD18, FAM120A, PLPP6, SEMA3A, TMEM245, LAPTM5, ZNF526, RAPH1, RPL36AL, NAAA, ITGA5, CIMIP2B,
KRTAP10-1, RHBDL1, POMK, DMTN, SPATA6L, KRTAP10-3, DISP2, CERS6, ASB10, F5, AKIP1, DENND2B, COLEC11, HMGCS2, MYMK, LRRC17, RBMY1D, SLC26A8, MIA3, PEX39, FCER1A, ZNF596, SLITRK1, MAPK8IP3, MRTFB,
SUPT20HL2, RRAGB, MORF4L1, TSSK2, NOTUM, GABRG2, CDC42BPA, UROS, C1QL4, IZUMO3, OR4C3, TRIM64C, MLH1, CLCF1, DAPP1, SHISA2, CH25H, OR13J1, TNF, OTULIN, TUBG1, TNFRSF18, SCN7A, CCBE1, TSPOAP1,
H3Y2, KRT81, XAB2, THSD7B, DUSP6, H2AX, PIK3CB, OPA3, OR5AU1, GRM4, CLEC1B, ZNF548, SLC22A25, TRIM5, NGRN, BCL6, FCRL1, MRTFA, ZDHHC20, PINX1, KLHL1, TMEM121B, PIGQ, NHLRC4, TMEM115,
WFDC9, LACRT, WNT10A, KCNK12, SDC3, MLLT3, REXO2, LDOC1, TEX10, PTGIS, CCDC166, GAS6, FAM246C, ANO9, DNALI1, LRRC8C-DT, SLAMF9, HTR7, DECR2, HTRA2, NOM1, SLC35D4, IFFO2, PCARE, CCSAP,
GRSF1, BRD1, MEIS3, SRL, DAZ1, ADAM23, BEST1, ODF1, MFSD1, RNF186, ACSS1, CD1B, PEDS1, COX17, SMIM44, LIMS2, KRTAP12-4, USPL1, CAV3, FGD1, SP8, FZD4, LRRC75A, CCDC77, KDM5A,
NAPRT, METTL8, ST8SIA6, KCNG4, PYGB, YBX1, PLAUR, ABCB9, CD48, KRTAP10-11, MRPL40, KCNK9, KLHL11, TXNDC11, RNF7, SLC16A2, KCNC1, GPR17, PREB, COL4A1, PRCC, FIBP, SPC24, NOMO2, RPS20,
VPS25, EIF3G, CENPS-CORT, CYP3A7-CYP3A51P, ETFDH, PTK6, FNDC10, ONECUT3, RINL, PF4V1, F2R, MTMR12, SLC28A1, SLTM, POLR2C, PACSIN3, HBEGF, KRT24, EFCC1, H1-0, HOMER2, FAM20A, KIAA0232, LAX1, GPR26,
RAB3IL1, VPREB3, FAM199X, PNPLA7, NECTIN1, SLC44A3, TMEM114, ARHGEF2, SEMA7A, ACAD10, C6orf89, XIRP1, NDUFA2, DLGAP4, RNF17, DEFB104B, PRDX5, NT5C1B-RDH14, ELAC2, RAB3GAP2, ZFP92, NOTCH2NLB, CELF3, FBN1, NFKBIB,
FUOM, CHCHD1, ESPNL, RIPK4, SMIM38, KLF14, PDZD8, PSIP1, ERLN, PLPPR3, ANKRD16, LAGE3, PMEPA1, RAET1L, OR4N4, OR4N4C, EGFL7, GPR52, SLPI, AMY1B, SCX, OR10G7, BTN3A2, ATP5MK, AGAP4,
ERV3-1, AP3S2, TBCEL, LINC02854, TMEM273, NUDCD1, ENY2, ITLN2, PCSK4, SPMAP2L, MROH5, TNRC6A, GZMB, CYP2A6, CDH5, TTR, FAM25G, CEACAM21, ZNF518A, SPSB4, SFSWAP, HSPB7, DMRT3, LTK, PTPRD,
ADGRG5, NISCH, SYT14, NPFF, SLC22A11, FAM90A26, ANKRD44, FOLR2, HYOU1, SNX17, EIF2B4, LCN9, PCDH9, ZNF605, CHFR, WDR91, ERGIC2, ZNF354A, GABRP, METTL18, TENT4B, ST8SIA1, KLHL2, ANKRD30A, DCAF4,
IFI30, MUSK, PRDX3, DLL4, SIGLEC14, SIGLEC5, RAB7B, ZNF83, SSR2, CAB39, SLN, SSR4, CACNA2D4, F2RL2, ZNF670, CCDC169-SOHLH2, SYTL4, ABCD1, MMP27, CACNA1D, SHISA8, GABRD, TMED8, DEFB127, IFT27,
PRSS3, TMEM45B, ZNF287, EPS8L1, DST, BEND6, HSD17B1, ARTN, SCRN3, PHOSPHO2, KLHL23, CFAP210, CIRSR, CADM4, ZNF878, MOCS1, SRPK3, HYKK, GRXCR2, PSMC1, PTF1A, TMIE, RNF111, TBC1D3G, SAAL1,
DNAJC2, BCLAF3, ARHGEF1, COPZ2, LONRF3, THSD7A, RNF113B, WNT2B, HLA-DMB, CHPF, NBPF1, BDKRB1, CAMKV, PDE8B, SLC9A8, GBA1, RFX5, HCFC2, TXLNG, ACHE, DUSP28, PTPRM, CCDC71, OR2A1, LEPROTL1,
MOSPD3, SERINC2, RNF141, CCKAR, ABCC2, BBIP1, RPS15A, C1QTNF9B, OR10G6, PPIL4, RYR3, UCMA, TRIML1, LRP6, TBCC, ITIH5, PAIP2B, PRAMEF26, NIPA1, GCC2, KHDC4, KRT37, OR6B2, SEMA4G, GANC,
MPP2, OR12D3, ASGR2, MB, CPSF1, CHRNA2, G2E3, EML2, CDC14A, TNFSF9, NTNG2, IFNL3, ZSWIM6, PDCD1, SDHAF3, CCSER1, HEATR1, TERF1, ARPC4-TTLL3, KIAA1143, ANAPC2, MS4A1, CSTF2T, MRPS22, IKZF3,
PDILT, PTPRG, TRAM2, SYT4, MTFR1, CCDC171, RASGRP4, GPHN, CRACR2A, ADCK5, ABHD15, GHITM, OTOF, RPTN, SH3GLB1, USP17L8, BLOC1S4, STK4, CRYBB1, FLACC1, RAPGEF2, SHLD2, PPY, TEX38, TNIP2,
RNF181, DGKG, ZNF75D, ZNF449, CTSB, TAS1R3, FRZB, FUT1, COX7C, PEX26, TEKTIP1, TMEM210, MUC5B, CENPQ, MMUT, OR2Y1, TRAF3IP3, AAMP, CPA1, FN1, TLE7, RBAK-RBAKDN, TBCA, DUSP10, TMPRSS13,
OPTC, PPIB, LRRC61, PUM1, ZGPAT, DIS3, TARBP1, SEBOX, TMEM160, CD27, PPP1R2B, LALBA, CLCN1, DAPK2, OR56A4, LHX6, TNFAIP1, CD7, KPTN, CS, NPDC1, SOWAHC, PCDH8, PYDC1, CTSF,
RTL8B, RCHY1, BICDL2, VTA1, MUC6, GAL3ST3, CAPRIN2, ETHE1, CALM1, TMEM86B, PRKCD, PALS2, TGM2, SSTR4, NPC2, BYSL, RUNX3, ABCG8, AGBL2, RFWD3, LCE3A, SAA2-SAA4, IMP4, CYP2F1, REDIC1,
CGB5, PIP4P2, NKAIN4, ICAM3, RGL4, LCE2C, HERC4, PTGDR2, TTLL2, PMFBP1, EYA3, PKLR, COL11A2, KPRP, INKA2, UEVLD, MISFA, OR6P1, SMTN, AQP9, RGPD1, CTSZ, ERCC3, SSB, PUS7L,
MAFK, TMEM163, RCE1, HINT2, NPC1L1, DPP4, PPP2R5E, TYROBP, DIDO1, NPY4R2, PDSS2, NXPH1, UBE2K, GLIS1, VIPR1, ZNF747, FAM181B, PDZRN4, FIBCD1, ZNF219, KLHL3, STEAP1B, PRPF6, ZNF239, RTN4,
TMED5, LUC7L2, VMA22, AFG3L2, MYOCD, CAMSAP2, SLC25A38, PGPEP1L, UXS1, MSX1, CD2BP2, TNXB, MEGF10, MAD2L1, ARL4A, PCSK1N, ZNF627, INF2, CCRL2, EPS8L3, FASTKD5, PDGFRL, TRIB1, SLC9A5, GRM2,
METAP1, PCSK7, RNF214, PPP1R17, ACSL4, RYK, GPS2, KARS1, GDNF, HCLS1, MLC1, IL17REL, TGFB1, LEMD2, TRIM49, ATP13A3, FRMD4A, TINF2, PLAAT4, GNAT1, LRIG2, AKR1C1, HEG1, TMED7-TICAM2, PRSS22,
NACC1, IGDCC3, MFNG, UTRN, RTTN, CSF2RB, PRX, TIMM44, LMAN1, GUCY1A2, MSH3, TMEM64, NECAB1, PDLIM2, GRAMD4, GABRG1, DCAF12L2, JSRP1, SUCLG2, HMGN4, ANKRD35, CAPZA1, PURA, SBK1, ADD1,
LGR5, BARD1, DCUN1D2, STAT2, RIMBP2, FCAMR, B3GAT2, PRKACB, HHIPL1, SPOCK2, TMEM117, SLC22A24, MYCBP2, UGGT2, CDRT15, LACTBL1, CARD14, MLIP, ZNF765, TUT1, CPNE6, KLK10, AP5Z1, STBD1, LINS1,
TIMP2, ALOX5, WNK1, ANXA8L1, GCGR, ZDHHC7, BCCIP, CFAP73, SSC4D, HDAC10, LRIF1, DKKL1, ERVW-1, NANOS3, STAG2, UBR1, LAMA1, CRYM, IRAK1BP1, OR6S1, RAB23, HEATR5B, GPATCH11, TRIM11, PARP3,
DNTT, USP33, SYF2, DPH6, HS3ST4, TRANK1, RRP9, BCAS1, TBXA2R, HACD1, CSP2, ZNF688, KCTD14, TIPRL, TRMT1L, ZCWPW1, RASSF7, ZNF44, TRIM49D2, OLFML2A, FGF1, KCTD8, PET100, DCHS2, CYP51A1,
SNTA1, CAVIN1, TBC1D21, CDKL5, SCARF1, CIROZ, NTS, PRPF38B, COG5, DUS4L-BCAP29, HPDL, SYN1, CLVS2, CA8, SST, TMEM205, RAB3D, SETD5, WSB1, NANOGP8, LRRC20, UGT1A4, SKA1, SNAP29, TMPRSS4,
AGER, ITGB7, RGS12, GPR4, SSNA1, ACRBP, CENPM, SMIM45, WDR83OS, KCNIP3, MGMT, DCUN1D4, RETSAT, MBD4, PDCD5, PHOX2A, UPK3BL1, RPS21-DT, AKIRIN1, OSR1, ASB18, SMAGP, TRAPPC13, SHLD3, BPIFB6,
ARHGEF40, CHMP4C, ZNF512, LMO2, EDC3, ORC5, CST11, PCDHB9, CD248, FJX1, RSU1, KCNK7, EPRS1, EDRF1, NDUFA10, MRPL16, GLG1, PSMB1, BBS10, LCE2D, RDH14, ADISSP, B4GAT1, KNCN, CEP15,
LITAF, HRH3, AGMAT, SIPA1L2, ZBTB3, TUBB3, DAZ3, AGRP, CXXC1, SPATA4, PXDN, PIR, TEX13B, GNA12, ADRA2B, MXRA7, TIGD7, S100A14, OXER1, TBC1D3I, GDE1, EPM2AIP1, PDF, UBL4A, RWDD3,
SAR1A, MAML3, TENM1, PANK1, ACYP2, SERPINA2, CHRND, TOP2A, GPR176, ABCA1, RCSD1, TMEM231, ZNF350, HJURP, RDH16, H2BC26, TIRAP, SLC25A51, FBXO44, COMMD2, ODF2L, OR10X1, MGAT4D, LXN, GNG3,
RIC8A, KCNH8, CPSF6, MZB1, CT47A7, CT47A4, CT47A3, CT47A2, CT47A1, CT47A9, CT47A8, CT47A6, CT47A5, CT47A12, CT47A11, CT47A10, EXOSC6, BOD1, DLL1, ADAMTS17, FAM246B, LEPROT, SIGLEC12, TBR1, GYPC,
LAMA2, ZNF140, IRF5, MAGEA2B, EDEM2, TBC1D8B, TMEM65, BAG4, LSM1, GAS1, RNF228, TIFAB, ZFAND1, NKX2-5, GSTZ1, DCK, DOCK3, NUDT11, NME6, ZNF282, NR0B2, POU2AF1, FRAT2, AVPR1B, AMMECR1L,
NUTM2E, ABHD17A, RIMBP3B, C2CD4D, SLC12A2, SAP25, GRIN2D, SLC35D1, RREB1, MYL10, MYO7A, PHYHD1, SFTPB, ASPM, DCAF7, IL17C, GRID1, PXDNL, DHX35, RWDD1, PDCD4, TRIM25, SLC25A21, NEMP2, STEAP4,
KMT5C, LMOD1, UCP3, RSAD2, ARF4, KRT18, AMACR, STAC2, FAM76A, CLEC18B, ZSCAN12, XPNPEP2, CCDC177, NLGN4Y, PARM1, ACRV1, FAM236C, OGDHL, BBLN, GPHRA, PRAMEF1, COL8A1, ABCB10, PMM1, CPNE2,
ZC2HC1C, MECP2, SMIM35, SACK1G, ELMOD3, L2HGDH, DMAC2L, TMBIM6, DVL1, COPS8, MATN1, CXCL2, CCL3L3, ETV3, PPIC, TMC1, CCDC87, CCS, UCN, DLEU7, MAPK13, GABRA1, SYCN, SLC51A, ZDHHC19,
NID1, HERC1, GJD3, PRKAB2, HES6, SPOCK3, LRRK1, LRRC38, PKP3, CLPP, IL17RA, PRR20E, TCTN3, DPT, F8A3, TMEM238, CCER1, GFRA3, ZNF804B, NDUFA13, TSSK6, ICAM5, ZNF764, CARMIL3, RBP5,
SAXO2, EFL1, NUP210, CALB2, GNG14, FBXW11, TMEM11, GRIK3, TRIM65, SPATA25, CTSW, ARFGAP3, OR56A3, PILRA, PKMYT1, TOMM40, TIMM10B, ARFIP2, GID4, ATPAF2, SLC27A3, FURIN, BFSP2, SELPLG, MGAT4B,
LILRB2, NR5A1, KRTAP10-12, LRP5, NCF1, SLC45A1, INSR, TCF7L2, SLC67A1, ZNF541, SNRPF, PCDHB16, MRPS7, NUP62, TAC4, HAUS4, MBD6, FRK, CHADL, PRPF31, TFPT, AGAP1, DMAP1, ZNF32, CLDN1,
CLDN22, UNC119B, NPAS2, TEKT1, CXCR4, SIKE1, ATXN7L1, CYSRT1, B3GNT8, ILKAP, MRTO4, EMC1, GOLGA8B, AQP12B, NACAD, HSD3B7, SGK3, IFT43, MCFD2, STUB1, RHCG, INS-IGF2, INS, TNNT2, TRIM33,
FAM240C, TRIM67, TFCP2, ALG3, EEF1AKMT4, FBXO43, TMEM80, CHD7, RAD9A, TSPAN5, CST9, OBSL1, WDR27, SCN4A, FOXF1, SLC25A30, MAMDC2, DGAT2, EPHA1, RASGRF1, DIS3L, KLHDC2, FNTA, WDR37, BARX1,
KCNH1, LENEP, LDLR, GNB4, SENP3, SNX16, TSPAN2, GIPC1, COG1, DHDDS, ATAD1, HSPD1, PRSS48, PSORS1C1, TREX1, ZNF598, NPW, LRRN2, ANKRD18B, SORCS1, PRR36, DSCC1, SLC35E1, TMEM164, LDB3,
LMBR1, TMEM200C, PTGES2, NPPC, EEIG1, HSFX2, SMIM7, STN1, ZC3H12B, GSK3B, SLC33A1, EMC6, BGLAP, GP1BB, UTP18, MELTF, ANKRD18A, PRICKLE4, GTF3C4, SIX5, FBXW9, DUSP12, SIRT2, PPP1R3B, PPP1R14C,
GNAQ, CDH15, TIMM23, BPIFB1, PGAM4, VPS51, CATSPERH, TOPAZ1, DHX16, NUP98, PGAP2, CHAMP1, ADCY5, PRAMEF12, DHRS1, MTERF4, PREX1, LILRA6, SLC25A37, SLC25A10, AEBP1, ZMYM2, CMTM2, IL3, PHYKPL,
SUN1, SYS1, LPAR3, RBM15, ZNF835, KRABD2, POC1A, SCAF4, ATAD5, DGKD, AKAP8L, SIRPG, KRT31, PEX12, PPP1R1B, CACNA1A, PRR35, KRTAP19-1, FAM90A1, NDNF, PPP1R26, SPEF1, OR6C75, IL36R, MPP7,
NCDN, SENP8, ZNF875, USP32, GPR55, SLC13A5, ZNF302, SCGB2B2, NUDT13, PLCD4, PFKFB1, PABPC1L2B, GPR25, STXBP2, PDE8A, ENO3, CWF19L1, ARHGDIG, TINAGL1, TRUB2, C1QB, DNAJB9, THAP5, PNPLA8, TSR1,
UBD, BIVM-ERCC5, BIVM, POGLUT2, ZC3HAV1, TSC22D3, NARS2, TRPM7, CYP1A2, CTNNA2, KBTBD6, GPR157, RHBDF1, EBAG9, FAM20C, TSPYL1, LY6D, SHISA7, KIAA1210, CSNK2A2, GAR1, TMEM202, OR4X2, FBXO24, CIDEC,
NSD1, FAM47B, MED14, FAM3A, SYCP1, PLXNA4, TCEAL5, CSF2RA, NEDD4, SART3, NUDT19, KIF4A, PINLYP, ARHGAP45, LEUTX, ACER2, HLA-B, ABCA6, EIF5A2, CDV3, RNASE4, AMHR2, IL3RA, MUCL3, TCP11X2,
TAL1, ARID3C, TNFRSF9, SRSF11, LRRC40, GRIK5, RNASE2, ATP5F1E, TM7SF3, SLC39A2, ATAD2, TASP1, ABCC5, RHOXF1, COQ4, CALML4, CLDN5, CCKBR, KIAA0319L, SLC6A1, RRP7A, CIMIP4, ZNF304, GOT1L1, LACTB,
TNNT1, CCDC83, FIGNL1, GTF2A2, DUSP13B, DUSP13A, CNOT6, SATL1, ZNF711, TM4SF19, PRSS16, CHGA, LIMD1, CBLN4, RAB37, LRRCC1, COASY, UBE2D1, SIK2, MYO15A, PSG11, RPP21, CHRM5, USP17L3, MAGEA3,
NMI, GPR142, PLXND1, MPP4, LTB4R2, ZNF134, PTH1R, FGFBP1, TIPE2, TNFAIP8L2-SCNM1, SLC16A3, DNAAF3, ZNF407, FSIP2, WFIKKN2, OR5B21, TTK, ZNF180, CT45A7, KRTAP12-1, MYOM3, DNAJC15, SPINT4, RAB11FIP1, PAX4,
NLGN1, CFAP20, RORA, SLC35G3, TRAPPC9, PMF1-BGLAP, UBE3D, KIAA0408, MCCD1, TRIM73, NACC2, ZMYND11, ZCCHC8, CEP350, SLC25A33, RALYL, PLPPR1, CCDC125, MYOM1, CATSPERE, STPG1, UROD, MYLK4, PLCH1, HOXD4,
DEPDC4, SCYL2, OR52E2, TNS1, PLPP1, AKIRIN2, EIF4B, PXMP4, B4GALT3, KLHDC7B, SCYGR4, GLI3, GDPD3, RARA, SHC4, EDAR, KRT38, SIGLEC1, MYO19, LRP12, HOXB7, NAP1L2, AMIGO2, HAPSTR1, UQCRC1,
DNM3, ZNF649, RNF216, TRIM37, OR1S2, SLC52A1, PRSS50, LY96, PGPEP1, GALNT15, ANKRD40, TOX4, CENPE, ANKRD1, PPP2R3C, XG, CA3, OR11H1, OR11H12, PRORP, LGI3, KCNMB3, MPC1L, CNGA4, FHIP1B,
KRT16, MEX3B, RASAL1, RIPOR1, SYT12, CLN5, GRB14, RAC2, GPR15LG, SH3GL3, SNX18, KRTAP13-3, VWA7, OR52B2, WDR77, RFX7, FRRS1, TUBE1, SNX30, CTSO, INPP5J, FERD3L, AAR2, EEF1AKMT3, LSM5,
FBXO39, ZNF625, SGMS1, ZNF575, KIF15, LSM8, OR7G1, FAM167A, DEPTOR, BTN3A1, USP7, DMRTB1, MRFAP1L2, KIF1C, TFPI2, METTL26, SEPTIN10, MPPE1, RNF222, PHETA2, GPC2, STAG3, TBC1D9B, ZNF790, BLM,
CDK5RAP3, ZNF124, WSCD2, LY9, PTCHD3, LGALS12, MPO, CDHR2, KCNH6, LY6G6C, SNN, GPNMB, MARK2, ANXA7, CT47B1, HERC6, CNOT1, PEA15, TUBGCP6, KRTAP10-2, MAGEB5, IFT38, NEK3, TANGO2, ANK3,
GPR156, PRODH, NCR3, SMIM12, LIN28B, CORT, ISCA2, DLST, RASGEF1B, MED26, FAM89B, MRPS16, CPXCR1, CYP2R1, SSX2, SSX3, RXYLT1, CBL, ARL6IP4, SKOR1, RNASEH1, TREM2, PRB2, POLR1E, ISCU,
DTX2, UNC93A, GTF2E2, TIMCC, STK36, RNF25, CLEC4F, CACNA1B, NIPSNAP1, BCAR1, C3AR1, PEX10, FST, IDS, CFAP57, FKBP8, RPRD1A, ATF6B, GP5, GLIPR1L1, POLK, PIBF1, ATG16L2, IL17F, GH1,
SCYGR5, TBC1D3K, TBC1D3E, ZNF227, CETN1, DMKN, TNFSF10, PAICS, GABRQ, CXCL16, EIF1AY, MVB12A, BST2, AMELX, PRR18, ATP11B, SETD9, UCN2, OR5P2, IVL, SEC14L4, ZDHHC5, FAM171A2, DES, CSHL1,
TMEM9B, RTN4RL1, TMEM167B, BBS5, MAN1A2, PON2, RTEL1, EIF3D, PSMC4, CENPVL1, GOLGA6D, GOLGA6B, SF3B4, DOK1, ANKRD53, CHRNA6, TMEM276-ZFTRAF1, SSUH2, XPO1, OXSR1, AKR7A3, TMEM204, AMOTL1, RND1, SLC3A2,
KCNIP4, LILRA5, MILR1, UNC5C, RPS6KA4, MMAB, ECI1, PRCD, NIPAL3, PCDH20, FLAD1, VEGFD, CCDC25, LHFPL3, SYPL2, BNIP3L, N4BP1, VARS1, VANGL1, CLN3, DBNL, ZSWIM4, PRDM4, TATDN1, ZNF446,
PDZRN3, OR11H2, ICAM2, MAG, PIK3IP1, PITPNM1, TRPC5, KRT4, UST, ASIC1, VPS37D, HBE1, OR51B5, HBG2, DAAM2, PSMC3, PARP10, CALR, MBD3L4, ATMIN, PYCR2, ATOSA, LGMN, NTM, MVP,
TUFM, SH2B1, SERINC4, LOXL3, GMEB1, EFNA5, DENND4B, KLK12, MARVELD1, SVOP, SNX6, RBFOX3, CCDC169, MRPL53, NUGGC, MFAP4, INSL4, DUS4L, C5AR2, BCL7A, NKD2, HR, POLD1, CA14, RBM43,
SLC12A3, HELZ2, OR51T1, PGAP1, SAT2, GNLY, DLEC1, PRIM1, SLC44A1, ZNF699, H1-3, ZDBF2, AWAT1, FYCO1, PTGES3L-AARSD1, PTGES3L, RUNDC1, TNFAIP2, EXOC5, ASB15, FOXRED2, OR8B4, COL5A3, ZNF506, RANBP6,
NPFFR1, FOXB2, ATP7A, PGK1, HGS, IRAK4, SPATA20, PTPN23, GPR155, DAPL1, PRTFDC1, SLC49A3, RNF4, CDK2, TRIM7, OR52E6, VPS4B, LFNG, ABHD3, MIB1, CAPN6, ARHGAP30, RAB5B, CCDC17, ANK1,
CNOT7, ASS1, LRIT1, HBG1, LCN6, SLC25A42, SLC24A4, ZNF202, STK24, MED31, MNS1, CPLX4, NDUFA1, RNF113A, TMEM271, CCDC116, MACF1, RNF11, HECTD3, ANKLE2, IZUMO4, PYCR1, DDIT3, FOXI1, COPB2,
FUT6, C1QA, CFHR5, VHLL, P3H4, AKTIP, MFSD6L, WDR97, GTF3A, SREK1IP1, OR4D2, ITGB6, MBD3L1, SAXO4, RC3H1, TMEM35B, NPLOC4, TPCN1, DRC10, ADCYAP1, FLVCR2, PANX2, TMEM140, DPEP2, NDUFB8,
CD72, DCLK2, HNRNPC, DESI2, SERGEF, OR7G3, TRAP1, TAF11L13, TAF11L6, TAF11L3, TAF11L4, GJB2, SNRK, HTR1A, SPHKAP, KIF18B, ZNF420, CENPO, REC114, CAAP1, KRTAP24-1, ATL3, ACTG2, SNCG, KIAA1217,
RTP4, TADA3, DMRTC1, MRPL49, FAU, ETV5, PRMT6, CIBAR2, RPS4X, PLAC1, PUS7, GLMP, ZNF442, KLK4, MPHOSPH9, ADPGK, TMF1, NKX2-3, GZMH, HCAR1, MED27, SGSM1, FKBP1A, CGB7, MIDEAS
